# Retina Cone Cell Degeneration MP:0008444

Organism: Mus musculus
Source: Enrichr library MGI Mammalian Phenotype Level 4 2024
Set type: genes associated with a phenotype
Resource: http://www.informatics.jax.org/

Genes (33):
Arl2bp, Asrgl1, C1qtnf5, Cacna1f, Ccdc66, Cerkl, Cnga1, Cnga3, Cngb3, Ctnna1, Cx3cr1, Dram2, Elovl4, Fam151b, Gnat2, Gpr75, Gucy2d, Impg2, Nrl, Lpcat1, Lrat, Lztfl1, Pcare, Pde6c, Rab28,
Rp1, Rpe65, Rpgr, Sdccag8, Spata7, Stra6, Ush2a, Yap1
